muscular system
Homo sapiens, Harmonizome dataset TISSUES Experimental Tissue Protein Expression Evidence Scores

The bodily system that is composed of skeletal, smooth, and cardiac muscle tissue and functions in movement of the body or of materials through the body, maintenance of posture, and heat production. (BRENDA Tissue and Enzyme Source Ontology, BTO_0001485)

Set type: tissue
Association: protein-tissue associations by integrating evidence from experimental studies
Measurement: association by data aggregation

Genes (1467):
MB, ENO1, ENO3, TNNT1, TUBA1B, EEF1A1, EEF1A2, TCAP, RFPL4A, UBA52, TPI1, PRH2, RPL7A, XIRP2, HLA-DQA1, IGF2, RPL37A, RPS24, RPS25, RPS20, COX6A2, OS9, EEF1G, RPL8, RPL9,
RPL6, RPL4, RPL3, KLHL41, RACK1, FHL1, FTH1, TUBB, ATP5F1A, DES, ATP5F1B, HSPB1, MYL12A, ACTB, SHMT2, UBB, UBC, PKM, NONO, ANKRD2, EIF3L, PYGM, MYOZ1, RPL37, RPL31,
MYL2, MYL3, MYL1, ATP2A1, ATP2A2, FN1, HBB, EIF1, RPS3A, NEB, PDE4DIP, TRDN, TPM3, TPM2, TPM1, GAPDH, RPL39, RPL32, RPL23A, CA3, RPL13A, RPLP2, RPLP1, TTN, MT-ATP8,
NRAP, MYBPC1, TNNT3, PDLIM5, PDLIM3, SLC25A3, RTN4, KPNB1, TNNI2, TNNI1, ACTG1, RPL41, MYL11, ALB, BCAR1, CRYAB, LDHA, LDHB, NDRG2, COX7A1, COX7C, RPS11, RPS17, RPS16, EIF4A2,
CSDE1, ACTA1, CKM, HSP90AB1, CDK4, RPL17, RPL10, RPL13, CENPP, HSPB6, MARS1, MYOT, HSPA8, RPS4X, SLC25A6, RPS6, RPS3, RPS2, RPSA, RPL26, RPL21, PLN, TNNC1, TNNC2, LDB3,
TPT1, MYH2, MYH1, MYH7, RPL10A, ALDOA, TMOD4, CFD, CALM2, PDK4, ATP5F1C, RPL12, GHITM, RPL18A, PPP1R27, GBX2, CASQ1, XRCC6, FTL, SERPINB6, ACTN2, SLN, MYLK2, DCXR, DCN,
TLE5, CKMT2, GAMT, H1-4, SLC38A2, YBX3, HIGD2A, HNRNPA1, HSPD1, NACA, XIRP1, SYNPO2, CNBP, PPIA, ITGB1, APOBEC2, MKNK2, PSMG1, MUC7, DNASE1L1, SNORD1C, SOD2, SHISA4, LMOD2, ADSS1,
RPS27, RPS23, RPS21, RPS28, PFKM, PGK1, EWSR1, C10orf71, RPL5, SCD, RPL7, CAMK2D, ECH1, HSPA1A, ACTC1, FHL3, B2M, PSAP, TXNIP, OGDH, H3-3B, MYOD1, BIN1, NPPA, DFFA,
G0S2, ATP5PD, ATP5F1D, SLC40A1, KRT17, FUS, HSPB7, HDLBP, AK1, SKP1, FITM1, MT1X, EIF3C, ANKRD1, UQCRB, SDHD, TOMM7, HMGB1, EIF3E, EIF3F, RPL35A, CALD1, FLNC, MYOZ2, CTDSP2,
MMADHC, PRDX3, PRDX1, FXYD1, HIGD1A, NOCT, FEM1A, CTDNEP1, RNASE9, SGCA, NR4A1, MYL7, GYS1, ASS1, HSP90B1, GNAS, S100A1, HMGN2, SERPINF1, EIF4G2, TACC2, RPL3L, RPL38, RPL34, RPL35,
RPL30, ATF4, NDUFA5, NDUFA1, SIRT2, CCT3, CCT7, TOB1, FABP3, HMGA1, RPLP0, ZNF106, CMYA5, MATR3, MCM7, MYBPC2, MDH2, MDH1, SYNPO2L, TNNT2, CAPNS1, TNNI3, PGAM2, ANKRD23, COQ8A,
IDH2, NPPB, RPS15A, MRPL41, NPM1, TXLNB, CSRP3, NFE2L1, RYR1, RAD23A, CFL2, UQCRC1, NHP2, NUCLEOLIN, HBA2, RPL36A, SNRPN, EEF2, IFITM2, FEZ2, RPS13, RPS10, RPS15, RPS14, RPS19,
RPS18, EIF4A1, COX6B1, TRIM63, VIM, CD46, COL6A3, CKB, MTMR7, RPL15, RPL11, RPL18, RPL19, MYH11, A2M, TMEM38A, FAU, PCBP1, ATP5PB, SERBP1, TRIP10, COX8A, TUBA4A, CST3, CYCS,
STAC3, NDUFV1, CYC1, HSP90AA1, MYPN, FOXC1, RPN1, ASB2, RPS5, RPS9, RPS8, RPL29, RPL28, RPL24, RPL23, GOT2, DUSP1, MYH6, MYH4, ITGA7, ART3, NR1D1, CALM1, MSMB, RPL36AL,
TAGLN, PDK2, SLC36A2, BTG2, FHOD1, PSMB7, PSMB6, PSMB4, PSMB3, PSMB2, PPP3CB, OBSCN, MCL1, SORBS1, SORBS2, PCNT, DNPH1, HAGH, CDC37, LAMB1, LAMB2, MPHOSPH6, MGP, ADSL, SAMD4B,
CASQ2, TIMP1, NUCKS1, KCNA5, OPTN, ACACB, BACC1, HES1, BCL6, ELP5, KLHDC3, HLA-B, ZNRD2, ABLIM1, GDI2, GDI1, SERF2, COX5A, COX5B, TMEM254, TRMT112, MPC2, MPC1, PHYH, SNRPD2,
ADIPOR1, TUBA1C, TUBA1A, STOM, CALR, CALU, PFN2, NFYC, PAM, THRA, PDHA1, CALCOCO2, RGS5, DDA1, BLOC1S1, YBX1, SCN1B, IDI2, HNRNPA0, HOXA7, CTSB, CTSD, UBA1, PHF23, GLUL,
NT5C1A, ACOT13, SYNGR2, USP19, UBAC1, FXR1, CHCHD2, CHCHD3, ZNF511, TSPYL1, TSPYL2, NUDC, UBL4A, TXN2, YWHAQ, YWHAG, YWHAE, PLD3, RPSA2, PPIG, NAA50, RBM24, RRM2, TSR3, UBALD2,
DCTN3, MXRA7, FGG, MAP3K20, HNRNPR, C1QBP, HNRNPL, GADD45A, ZYG11B, REX1BD, MAP4, PLEKHF1, YY1AP1, SUPT4H1, MAPKAPK3, MAPKAPK2, SGF29, TRAPPC1, RELA, HDGF, COPS6, COPS5, FDFT1, PATL1, DYNLL1,
GPS1, EGR1, MLIP, FBXO40, COL1A2, EIF1B, WBP2, WBP1, MORF4, PCM1, MRPL14, RNF123, RNF122, RTRAF, NSA2, BAP1, SHARPIN, ZCCHC17, PCBP4, BMS1, CAPZA2, AP2B1, PPP1R14B, ALKBH7, FOS,
AKR1B1, DSC2, SOD1, PKIG, PKIA, HCFC1R1, LYL1, SYNPO, ANP32B, NEDD8, LMOD3, RAB5B, COX6C, PNPO, LIMCH1, RABAC1, RPS26, RPS29, PREB, TMBIM6, TMBIM1, EMP1, TMSB4X, TRIM54, ATP6V1E1,
KRTCAP2, PEBP1, PEBP4, SLC29A2, SLC29A1, DDI2, MRPS15, CD248, SNURF, SSR1, SSR2, RPP25L, OXA1L, PCMT1, SLAIN2, HNRNPU, HNRNPK, HNRNPM, HNRNPC, HNRNPD, TADA3, CD59, SERINC3, PINK1, CAMTA1,
CIPC, DCAF6, FBP2, OAZ1, URI1, EEF1D, ACO2, KLHL40, WDR45, JSRP1, ITM2B, KLF2, RARS1, PHGDH, MRPS18A, MRPS18B, VPS52, RTBDN, EDF1, FIS1, NOP53, DGCR6, TBC1D17, PTGIR, LAPTM4A,
HHATL, GPBP1, FHL2, GLRX5, S100A13, TNXB, SNTA1, UBL5, UBL7, FLNA, MT2A, PSMD8, PSMD4, PSMD7, PSMD2, COPS7A, DKK3, RABGGTB, YEATS2, HDAC2, POLD4, CEBPB, CTNNA1, SYNM, UBE2L3,
PREX1, TUBA8, ZC3H13, GRINA, FYCO1, TCEA3, APP, IGFBP7, IGFBP5, CLIC4, CLIC5, SBDS, PAGR1, BRD2, DMD, AKIRIN2, SRRM2, PKD1, PRKACG, PRKACA, SH3BGR, MFGE8, H3-3A, ALPK3, RAP1B,
MYF6, FNDC5, PALMD, CITED2, ENDOG, LMNA, MARCKS, TMEM109, SPTBN1, CHMP2A, DUSP26, STYXL2, UBE2D3, APOD, FBXO32, ALAS1, LGALS3BP, MRPL40, MRPL46, DHPS, CCDC3, HP, ACADVL, CAV2, CAV1,
MRPS28, MRPS24, DEK, NIPSNAP2, ATP5PF, ATP5ME, ATP5PO, ME2, ATP5F1E, CLPP, NHERF2, KRT10, ARIH2, CMTM2, CMTM1, NDUFA11, NDUFA12, NDUFA13, GNG5, SMARCE1, SMYD1, SMYD2, CLK1, SPATA33, ARHGAP45,
B4GALT2, HSPB2, HSPB3, HSPB8, TAF7, ATP5IF1, TMEM59, TMEM51, MGST3, PRPF8, CALML6, TMSB10, BABAM1, TRIM28, PPDPF, BAG3, BAG6, UTP11, ATXN10, MYL12B, NAP1L1, KANK2, CANX, TWF2, MAPK12,
USO1, PTGDS, TBCB, TBCA, BCKDK, USP22, ADIRF, TECRL, TIMP3, DDX5, HLA-C, SLC7A2, HLA-E, IPO7, NME2P1, JPH2, AP1S2, ATP5MF, SF1, MT1A, MMP2, MMP1, IRF2BP2, BLTP3A, JUN,
JUP, LTAP1, FSTL1, GSK3A, FGF12, FGF17, DAZAP2, AQP1, ERAL1, TESK1, H3-4, ATP6V0B, ATP6V0C, ALDH2, UQCR10, UQCR11, ASAH1, EIF3D, EIF3G, CD81, BRI3, ARL6IP5, ANKRD9, NDUFAF3, PRKAR1A,
SAR1B, LRRC39, LY6G5B, MFN2, SVIL, UQCRQ, UQCRH, BTF3, GPNMB, PSMA7, PSMA4, GUCD1, EIF3CL, UBR3, CCNI, GSTP1, SDHA, SDHB, IFNE, CAPZB, TOMM6, GSTO1, TGM2, EIF3H, EIF3I,
EIF3K, EIF3A, EIF3B, DNAJB6, DNAJB5, DIDO1, NENF, PADI2, PPP1R3C, PPP1R3B, PPP1R3A, CAST, ANXA2, ANXA6, SLC19A2, NXF1, PGM5, PGM1, PPP1R12B, ANGPTL2, BANF1, NMRK2, FLNB, RAB7A, EFEMP1,
HNRNPH1, HNRNPH3, HNRNPUL2, HNRNPUL1, MYOZ3, HOXD11, LMCD1, POPDC2, POPDC3, LPL, KIF1C, ZFP36, SELENBP1, SLC25A23, PPDPFL, SNX15, GPD1, NRGN, EIF4EBP2, EEF1B2, HAX1, XPO1, SPARC, DBNDD2, CIRBP,
DBI, FILIP1, AMPD1, PRDX6, PRDX5, PRDX2, ABRA, IFI27, CD34, CD36, ACADM, CSNK2B, CEBPD, IGFN1, MAF1, G6PC3, GPRC5B, RHOC, RHOB, RHOA, NPR3, HSPE1, DHRS7, NABP2, HRC,
ECHS1, ENG, SET, TMED10, MAST2, TLN1, RNASEK, RNASE1, ECPAS, SGCB, IDH3B, IDH3G, GADD45GIP1, VEGFA, FLOT1, EMC6, ARID5B, ANK1, ZNF768, NDUFB9, NDUFB8, NDUFB7, NDUFB5, NDUFB4, NDUFB3,
NDUFB2, NDUFB1, ANKRD40, PHB1, ATRAID, KANSL1, RBM39, RBM38, TP53INP2, P4HB, GABARAP, CIZ1, PRR27, TNFSF4, MYL6, MYL4, MYL9, YME1L1, CHRNB1, MAP2K2, ATP5MC3, ATP5MC2, TCEAL4, CAND2, GRN,
RETREG1, ATP1A2, GPT2, MLF2, CFLAR, RAC1, VCP, TUBG1, DNAJA2, MRPL24, LGALS3, LGALS1, ZFAND5, CAP2, ZFP36L1, CORO6, IL6ST, PHPT1, CYSTM1, CAMSAP2, ACAT1, LIMD2, CDK16, LOC646903, RHO,
MRPS34, HJV, PRKAA2, SPEG, STOML2, GET3, PLEKHM2, UBE2B, ROGDI, SLC44A2, COQ9, C1S, C1R, SMDT1, RNF5, ACTR2, HIPK3, NAPA, LARP1, SLC35B2, IGFBP6, S100A6, NUDCD3, LUM, TIMMDC1,
TMEM143, ENSA, KIF23, NDUFV2, SGTA, NRDC, AURKAIP1, PFDN5, DTNA, DDOST, FAM89B, CRIP2, PLP2, MDM2, ROMO1, CD63, PKN1, ISCU, EHBP1L1, USP13, OXCT1, POLR3GL, RAB2A, RAB21, CD74,
RABGAP1L, TNS1, FBXW5, ETFA, ETFB, SH3RF2, CCT6A, PER1, PNRC1, PNRC2, FSCN1, EIF4G1, CD151, CACNB1, ADRM1, CACNG1, RPL36, GPI, BHLHE40, BSG, SARS1, DNTTIP1, FGFR4, UBE2M, NDUFA6,
NDUFA7, COXFA4, NDUFA3, NDUFA8, NDUFA9, EIF5, SCAF8, TMEM63B, COA3, RBMX, FBLN1, ALYREF, VAMP2, VAMP5, TGFBI, MYOM3, MYOM2, MYOM1, FBXO7, FLII, MFAP4, ATN1, TNIP1, ATP1B1, SNX3,
SNX1, RPL27A, ORAI1, PGAM1, SELENOW, MED16, CNN1, EIF5A, BCL7B, APEX1, ASB12, NNT, FDPS, HEXIM1, LILRB5, AP3D1, NOL3, CLPTM1, VEZF1, DLD, NUDT4, MEF2C, MEF2D, EPHX1, KTN1,
HECTD1, ATP5MK, UCP3, NUP210L, CCN2, HADHB, HADHA, RPS19BP1, LMO7, ATPAF1, PSMC1, PSMC3, PHB2, LUC7L2, FRMD8, THRAP3, GSTM2, GSTM4, MCM2, SQSTM1, CCDC69, PDZD9, WTAP, PACS2, RNF167,
ZBTB47, WDTC1, PPP1R1A, PPP1R10, RRAD, RNPS1, MYBPC3, USF2, SLIRP, CCNB1, GBF1, DDN, MTSS2, AKT2, SRP14, AOPEP, DPEP1, MAP7D1, SMARCD3, SERPINE1, SERPINE2, PDLIM7, PDLIM1, QKI, RTN2,
IER5, PKP2, FILIP1L, NOXO1, RAB12, RAB1B, NAXE, UGP2, SLMAP, ATG9A, SPMIP2, HOMER3, UQCRFS1, PRMT1, NANOS1, DDIT4L, GCDH, MN1, MLXIP, JUNB, JUND, ATP5MJ, RHOQ, CD14, PTX3,
DDB1, DYRK1B, IMPA2, CLU, INPPL1, QARS, IFITM3, CUTA, CUTC, IFITM1, COQ10A, PTMAP7, IMPDH2, CHRND, KEAP1, SLC6A8, NEXN, NR1H2, SEPTIN7, SEPTIN1, SEPTIN2, EPN1, SARAF, KDELR1, ST13,
PLEC, PKDCC, ATP6V1F, CYB5R3, CYB5R1, CD99, INHBB, SLC2A4RG, GOLGA4, PTMS, TRAP1, RAD23B, CFL1, RNF10, COX4I1, ATP6V0E1, SIX1, UQCRC2, TMEM14B, ZMAT2, TUFM, MBNL1, NDRG4, SRSF5, SRSF6,
SRF, SRL, SRM, TIMM17B, PIGT, MIR1-1HG, SAP18, PTOV1, AKAP1, RNF157, GUK1, ATP5MG, ARHGDIA, UCP2, ZNF91, SMPDL3A, AHNAK, SZRD1, PPP1R15A, KLF10, NDUFS1, NDUFS2, NDUFS3, NDUFS4, NDUFS5,
NDUFS7, NDUFS8, ZRANB2, CLTC, CLTB, SNRPB, PRKAG3, NFIL3, COX7A2, MTHFD1, RTCB, ATP6AP1, RBBP7, TENT4A, COX7B, UBAP2, KLHL31, GNAI2, ACHE, RPS12, RRAGA, MYO18A, CRAT, SLC25A11, RAB11B,
MRFAP1, RDX, DHCR24, PARK7, NDUFA10, IDH3A, AP2M1, AGL, MAF, COL1A1, HMCN2, ARF1, PRADC1, SCN4A, CLIP1, LYSMD1, SMARCA5, ANXA11, MRPL2, MRPL9, PTP4A1, PTP4A2, PA2G4, UQCC2, POLR2E,
POLR2I, POLR2J, FAM234A, SUMO2, UACA, ZIC3, CACNA1S, NT5C3A, DEPTOR, MIR1244-1, SCYL1, CDK9, RPL14, RABEP2, MORF4L2, SAT1, NSF, F8A2, UBXN6, ECI2, SYVN1, GDF15, MYH13, PPP2R1A, NAA38,
NDUFC2, SF3A1, SSNA1, C12orf57, HNRNPA2B1, PCBP2, C1QL3, NDUFAB1, HEBP2, TRIR, C19orf47, SPARCL1, MYOG, CCDC124, STK25, GABARAPL1, GABARAPL3, GABARAPL2, PSME1, MTFR1L, GRHPR, GMPR, GSN, PABPC1, PABPC4,
GSTK1, ALKBH5, MRPL37, MRPL34, SAA1, RSL24D1, ELOB, BCKDHA, MON1A, PPM1B, C3, C7, CS, AP3B2, SPAG7, NFKBIA, PPP1CB, PPP1CA, SRP9, ZYX, NUCB1, VPS72, NGRN, STARD7, DDX17,
PACSIN3, COPE, PNPLA2, SFPQ, WBP11, PALLD, SLC35A4, PMP22, RBPMS, HCFC1, POP7, PRG4, ZNF358, ARL8A, DUSP13B, FIBP, ATP6V1G2, LAMTOR5, LAMTOR1, ANAPC16, ANAPC11, RTL8C, LSM12, DYSF, RPS27A,
TAF10, TAF15, DYNLRB1, CCN1, ARAF, BHLHE41, CARM1, SMTNL1, SERPING1, LY6E, TSPAN3, TSPAN7, THBS4, DSTN, HSPA9, HNRNPDL, DMAC1, SRPK3, RPN2, ASB5, DMAC2, TMSB4XP4, NUTF2, DLST, SLC25A5,
SLC25A4, KIF5B, USP48, USP43, RPS7, VDAC3, VDAC2, VDAC1, MCM3AP, RPL27, RPL22, ACSL1, SMPX, NEBL, DECR1, COMMD1, COL3A1, MUSTN1, SLC2A4, CREBBP, SF3B5, ADD1, IK, NDUFB10, GOT1,
TECR, DUSP7, DUSP3, BMP10, SUMO3, ACTA2, SPCS2, PEA15, BNC2, BZW2, LDB1, LIN9, ATP5MC1, MYH8, VGLL2, APLP2, ADPRHL1, CD300LF, STUB1, CAPN6, CAPN3, PRRC2A, FKBP5, FKBP8, GPX3,
GPX4, RCAN2, CAVIN4, YIPF3, EIF4H, EIF4B, USP2, BGN, BLCAP, STAT3, SUCLG1, TMOD1, BTBD6, BTBD1, ATRN, NFIC, CAVIN1, NFIX, RPL17P9, SNX32, CKAP4, S100A11, S100A10, CACNA2D1, H2AZ1,
ANXA1, ANXA5, RBFOX2, TOMM20, MYL6B, POSTN, EML6, CCL2, RAMAC, TMSB4XP8, RPS26P6, PLEKHA7, PPM1G, SRPX, HSPA5, PGAM4, SNX22
